# increased bone mineral density

Organism: Homo sapiens
Source: Harmonizome dataset HPO Gene-Disease Associations
Set type: phenotype
Association: gene-phenotype associations by mapping disease genes to disease phenotypes
Measurement: association by data aggregation

increase in the quatitative measurment value of mineral content of bone; BMD is used as an indicator of bone strength used as a measure of structural strength and screen for osteoporosis; bone mineral density is the ratio of bone mineral content to bone size (Mammalian Phenotype Ontology, MP_0000062)

Genes (60):
- ANO5 (anoctamin 5)
- NAGLU (N-acetyl-alpha-glucosaminidase)
- DLX3 (distal-less homeobox 3)
- TGFB1 (transforming growth factor beta 1)
- CTSK (cathepsin K)
- TBCE (tubulin folding cofactor E)
- GBA1 (glucosylceramidase beta 1)
- AGXT (alanine--glyoxylate aminotransferase)
- DHCR24 (24-dehydrocholesterol reductase)
- TBL2 (transducin beta like 2)
- SOST (sclerostin)
- SETBP1 (SET binding protein 1)
- FAM20C (FAM20C golgi associated secretory pathway kinase)
- PTDSS1 (phosphatidylserine synthase 1)
- CLCN7 (Cl-/H+ antiporter 7)
- PLEKHM1 (pleckstrin homology and RUN domain containing M1)
- AP1S2 (adaptor related protein complex 1 subunit sigma 2)
- ERCC8 (ERCC excision repair 8, CSA ubiquitin ligase complex subunit)
- LRP4 (LDL receptor related protein 4)
- RUNX2 (RUNX family transcription factor 2)
- LBR (lamin B receptor)
- FLNA (filamin A)
- TNFSF11 (TNF superfamily member 11)
- ELN (elastin)
- BAZ1B (bromodomain adjacent to zinc finger domain 1B)
- ANKH (ANKH inorganic pyrophosphate transport regulator)
- TNFRSF11A (TNF receptor superfamily member 11a)
- TRPS1 (transcriptional repressor GATA binding 1)
- TCIRG1 (T cell immune regulator 1, ATPase H+ transporting V0 subunit a3)
- HGSNAT (heparan-alpha-glucosaminide N-acetyltransferase)
- AMER1 (APC membrane recruitment protein 1)
- MTAP (methylthioadenosine phosphorylase)
- GJA1 (gap junction protein alpha 1)
- BRAF (B-Raf proto-oncogene, serine/threonine kinase)
- WRN (WRN RecQ like helicase)
- RFC2 (replication factor C subunit 2)
- HSPG2 (heparan sulfate proteoglycan 2)
- EBP (EBP cholestenol delta-isomerase)
- CLIP2 (CAP-Gly domain containing linker protein 2)
- BMP1 (bone morphogenetic protein 1)
- SLC29A3 (solute carrier family 29 member 3)
- FAM111A (FAM111 trypsin like peptidase A)
- GTF2I (general transcription factor IIi)
- PTH1R (parathyroid hormone 1 receptor)
- TBXAS1 (thromboxane A synthase 1)
- SGSH (N-sulfoglucosamine sulfohydrolase)
- NTRK1 (neurotrophic receptor tyrosine kinase 1)
- SLC26A2 (solute carrier family 26 member 2)
- DMP1 (dentin matrix acidic phosphoprotein 1)
- LEMD3 (LEM domain containing 3)
- OSTM1 (osteoclastogenesis associated transmembrane protein 1)
- ERCC6 (ERCC excision repair 6, chromatin remodeling factor)
- LIMK1 (LIM domain kinase 1)
- LTBP3 (latent transforming growth factor beta binding protein 3)
- LRP5 (LDL receptor related protein 5)
- GTF2IRD1 (GTF2I repeat domain containing 1)
- SCARB2 (scavenger receptor class B member 2)
- SNX10 (sorting nexin 10)
- IKBKG (inhibitor of nuclear factor kappa B kinase regulatory subunit gamma)
- CA2 (carbonic anhydrase 2)

Link: http://compbio.charite.de/hpoweb/showterm?id=HP:0011001
